# ZNF540 (zinc finger protein 540)

Organism: Homo sapiens
Source: ChEA3, Enrichr query co-occurrence library
Content: the 300 genes that most often appear with the factor in gene lists submitted for enrichment analysis

Co-occurring genes (299):
ZNF571, EGR1, DPYSL2, CADPS2, CHD6, PCDHGA5, ZNF404, ZNF573, SMIM29, ZSCAN18, COLEC11, HOOK1, NEURL1, LONRF2, ATP8A1, PCDHB16, RTN1, EPAS1, SERPINB8, LPAR1, BCL11A, ZNF83, PCDH9, ZNF493, ZNF420,
HHAT, ZNF577, ZNF667, ZNF91, GPRASP1, ARHGAP42, NBEA, NEGR1, ZNF529, TSPAN7, GNPDA1, MAPT, CPEB3, ZNF793, ZNF345, NFIA, CACNA1A, ZNF568, LRIG1, ZNF471, HECA, ZFP14, AKAP6, ZFP30, NRXN3,
ABCB1, SYNE1, ITM2C, MRTFA, MAN1C1, MPP2, PDE4D, RCAN2, ZNF781, PXDN, ZNF248, RIC3, CYRIA, ZNF302, SCN2A, PKN1, ZNF875, ZNF135, SNAP25, CREB5, CPAMD8, SESN3, FZD9, LHFPL3, NFIX,
ZNF25, NR3C2, ABCA5, ZNF610, SEMA6D, PDE4DIP, CTSF, ZNF10, PLPPR3, TSC22D3, MEF2C, AFF3, MICU3, DLEC1, MEIS1, KCNMA1, ZBTB20, NRXN2, PLCL1, KIF5C, XK, CAMK2B, DTNA, ZNF790, NCALD,
NRXN1, TMT1A, PCLO, PARM1, ZNF585B, LIFR, SERPINI1, GRIA2, DNM3, CXCL10, REEP1, NAP1L3, ZNF382, NLRP1, ZNF570, ZNF439, NCOA3, RUNDC3B, UBASH3A, ATRNL1, PRNP, CPA4, ZMAT1, YPEL2, RETREG1,
NELL2, KLHL3, SYBU, ZNF569, PTP4A3, ESRRG, TSHZ2, CHGB, BACH2, ST8SIA1, TMOD2, ZFP2, APBA1, FRY, SCN3B, ZNF528, ZNF441, DDR2, SORBS2, ZNF331, FMO4, CACNB2, DCLK1, ITPR1, PEG10,
SYTL2, MCF2L, ANK3, TP53INP1, ZNF700, HOOK2, GAS7, ZNF566, METAP2, ZNF607, GLRB, ZNF606, BTBD8, KCNIP4, DMD, NAP1L2, SESN1, NDRG2, IFI6, SLC40A1, PEG3, FGFR1, ZNF844, ACVR1C, TXNIP,
ABCA1, DPP6, GNAO1, GPM6A, KLHDC1, PIK3R1, NRN1, SLC22A17, SELENOP, ZNF763, EPB41L3, OLFM1, GUCY1B1, PTPRU, BHLHE40, SYNM, TENM1, FAM13C, PPFIA2, ARHGEF3, KIAA0513, ZNF502, ZNF266, ZNF491, HPCAL4,
RORA, BIRC3, GRIK5, B3GNT2, GCNT2, CYP1B1, PDPK1, METAP1, RUNX1T1, NR4A3, TGFBR3, CHN2, SGK1, PRKCA, PGF, CHRM3, ALDH5A1, PPP2R2B, GUCY1A1, RUFY3, LMO3, ARHGAP20, NAV3, CBX7, GPR155,
EPHA4, MGAT4A, KCNMB3, KIT, CNTNAP2, ANKS1B, HEY2, ADCY1, TRIM9, LMO7, MBNL2, CDH12, PRKCB, LDLRAD4, TNS1, SYT13, NFIB, STOX2, REPS2, AKAP12, OSER1, PHACTR1, PTCH1, FGF9, LCOR,
ELAPOR1, ZNF253, CREBRF, ZNF117, PTPRN2, GPNMB, PLXNA4, CDH19, ZFP28, BSN, EBF1, AMPH, NTRK2, SATB1, SLC25A27, RAB27B, DOK6, ZNF208, IFI44L, SGSM1, SLC16A14, STMN2, MAPK10, SORL1, GNG7,
PIK3IP1, GFOD1, CADM2, ZNF483, CAMK2N1, CHEK2, PDGFD, GPX3, NOVA1, TMEM178A, ZNF300, ZNF418, PRKCSH, AK5, MTUS2, STEAP2, SNRPN, CDKN1C, SYT1, NPTX1, MYT1L, BCL11B, RASGRF2, ZNF226
